# doxycycline

Organism: Homo sapiens
Source: Harmonizome dataset GeneRIF Biological Term Annotations
Set type: biological term
Association: gene-biological term associations from literature-supported statements describing functions of genes
Measurement: association by literature curation

Tetracycline in which the 5beta-hydrogen is replaced by a hydroxy group, while the 6alpha-hydroxy group is replaced by hydrogen. A semi-synthetic tetracycline antibiotic, it is used to inhibit bacterial protein synthesis and treat non-gonococcal urethritis and cervicitis, exacerbations of bronchitis in patients with chronic obstructive pulmonary disease (COPD), and adult periodontitis. (Chemical Entities of Biological Interest Ontology, CHEBI_50845)

Genes (5):
MMP2 MMP9 GBP1 FCGR2B CDA
